N6-methyl-AMP deaminase activity
Danio rerio, Gene Ontology annotations

Catalysis of the reaction: H+ + H2O + N6-methyl-AMP = IMP + methylamine. Can also use N6-methyl-dAMP as a substrate.

Identifier: GO:0062154
Synonyms: MAPDA; N6-mAMP deaminase activity; N6-methyl-AMP/dAMP aminohydrolase
Parent terms: is a deaminase activity
Aspect: molecular function
Evidence codes: IEA electronic annotation; ISS sequence or structural similarity

Genes annotated directly (1):
- mapda (N6-Methyl-AMP deaminase): enables, ISS (has input N(6)-methyl-AMP(2-); has output IMP(2-); part of toxic metabolite repair); ISS (has input CHEBI:235457; has output IMP(2-); part of toxic metabolite repair); ISS (has input N(6)-(dimethylallyl)adenosine 5'-phosphate(2-); has output IMP(2-); part of toxic metabolite repair); ISS; 1 more
